Relations of Homo sapiens SYNGR3 in MSigDB transcription factor motif sets, through Pathway Commons

SYNGR3 has its expression controlled by ATF2; ATF3; ATF4; CREB1; E4F1; ESRRA; JUN; TCF3.